HP_ABNORMALITY_OF_THE_DIAPHRAGM
Homo sapiens, MSigDB 2026.2.Hs, Human Phenotype Ontology

Abnormality of the diaphragm. Any abnormality of the diaphragm, the sheet of skeletal muscle that separates the thoracic cavity from the abdominal cavity. [https://orcid.org/0000-0002-0736-9199]

Exact source: HP:0000775

Members (136):
- ABL1 (ABL proto-oncogene 1, non-receptor tyrosine kinase)
- ACTA1 (actin alpha 1, skeletal muscle)
- ADAMTS2 (ADAM metallopeptidase with thrombospondin type 1 motif 2)
- ADAMTSL2 (ADAMTS like 2)
- ADAT3 (adenosine deaminase tRNA specific 3)
- ADGRG6 (adhesion G protein-coupled receptor G6)
- ALDH1A2 (aldehyde dehydrogenase 1 family member A2)
- ALG9 (ALG9 alpha-1,2-mannosyltransferase)
- AMOTL1 (angiomotin like 1)
- ANAPC7 (anaphase promoting complex subunit 7)
- AR (androgen receptor)
- ARID1B (AT-rich interaction domain 1B)
- ARID2 (AT-rich interaction domain 2)
- ASNS (asparagine synthetase (glutamine-hydrolyzing))
- B3GAT3 (beta-1,3-glucuronyltransferase 3)
- BRD4 (bromodomain containing 4)
- CD96 (CD96 molecule)
- CDC42BPB (CDC42 binding protein kinase beta)
- CHRNG (cholinergic receptor nicotinic gamma subunit)
- CHST3 (carbohydrate sulfotransferase 3)
- CHUK (component of inhibitor of nuclear factor kappa B kinase complex)
- COX7B (cytochrome c oxidase subunit 7B)
- CPLX1 (complexin 1)
- CTBP1 (C-terminal binding protein 1)
- DACT1 (dishevelled binding antagonist of beta catenin 1)
- DHCR7 (7-dehydrocholesterol reductase)
- DIS3L2 (DIS3 like 3'-5' exoribonuclease 2)
- DLL3 (delta like canonical Notch ligand 3)
- DNAJC19 (DnaJ heat shock protein family (Hsp40) member C19)
- EFEMP1 (EGF-like fibulin extracellular matrix protein 1)
- EFEMP2 (EGF-like fibulin extracellular matrix protein 2)
- EFNB1 (ephrin B1)
- EMILIN1 (elastin microfibril interfacer 1)
- ERF (ETS2 repressor factor)
- FBLN5 (fibulin 5)
- FLNA (filamin A)
- GATA4 (GATA binding protein 4)
- GATA6 (GATA binding protein 6)
- GDAP1 (ganglioside induced differentiation associated protein 1)
- GLI3 (GLI family zinc finger 3)
- GNB2 (G protein subunit beta 2)
- GNE (glucosamine (UDP-N-acetyl)-2-epimerase/N-acetylmannosamine kinase)
- GPC3 (glypican 3)
- GPC4 (glypican 4)
- HCCS (holocytochrome c synthase)
- HDAC4 (histone deacetylase 4)
- HDAC8 (histone deacetylase 8)
- HES7 (hes family bHLH transcription factor 7)
- HOXD13 (homeobox D13)
- HYAL2 (hyaluronidase 2)
- HYLS1 (HYLS1 centriolar and ciliogenesis associated)
- IGHMBP2 (immunoglobulin mu DNA binding protein 2)
- KCNA1 (potassium voltage-gated channel subfamily A member 1)
- KDM3B (lysine demethylase 3B)
- KDM6A (lysine demethylase 6A)
- KIAA0586 (KIAA0586)
- KIF7 (kinesin family member 7)
- KLHL40 (kelch like family member 40)
- KLHL41 (kelch like family member 41)
- KMT2D (lysine methyltransferase 2D)
- LETM1 (leucine zipper and EF-hand containing transmembrane protein 1)
- LFNG (LFNG O-fucosylpeptide 3-beta-N-acetylglucosaminyltransferase)
- LMOD3 (leiomodin 3)
- LONP1 (lon peptidase 1, mitochondrial)
- LRP2 (LDL receptor related protein 2)
- LTBP4 (latent transforming growth factor beta binding protein 4)
- MAF (MAF bZIP transcription factor)
- MAFB (MAF bZIP transcription factor B)
- MAMLD1 (mastermind like domain containing 1)
- MAP3K7 (mitogen-activated protein kinase kinase kinase 7)
- MAU2 (MAU2 sister chromatid cohesion factor)
- MCTP2 (multiple C2 and transmembrane domain containing 2)
- MED12 (mediator complex subunit 12)
- MED16 (mediator complex subunit 16)
- MEGF10 (multiple EGF like domains 10)
- MEGF8 (multiple EGF like domains 8)
- MESP2 (mesoderm posterior bHLH transcription factor 2)
- MID1 (midline 1)
- MN1 (MN1 proto-oncogene, transcriptional regulator)
- MTHFR (methylenetetrahydrofolate reductase)
- MTM1 (myotubularin 1)
- MYCN (MYCN proto-oncogene, bHLH transcription factor)
- MYOD1 (myogenic differentiation 1)
- MYRF (myelin regulatory factor)
- MYT1L (myelin transcription factor 1 like)
- NDUFAF5 (NADH:ubiquinone oxidoreductase complex assembly factor 5)
- NDUFB11 (NADH:ubiquinone oxidoreductase subunit B11)
- NEB (nebulin)
- NELFA (negative elongation factor complex member A)
- NIPBL (NIPBL cohesin loading factor)
- NOTCH3 (notch receptor 3)
- NR2F2 (nuclear receptor subfamily 2 group F member 2)
- NSD2 (nuclear receptor binding SET domain protein 2)
- PBX1 (PBX homeobox 1)
- PCNA (proliferating cell nuclear antigen)
- PIGG (phosphatidylinositol glycan anchor biosynthesis class G (EMM blood group))
- PIGN (phosphatidylinositol glycan anchor biosynthesis class N)
- PLOD3 (procollagen-lysine,2-oxoglutarate 5-dioxygenase 3)
- PLS3 (plastin 3)
- POGZ (pogo transposable element derived with ZNF domain)
- POLR1A (RNA polymerase I subunit A)
- PORCN (porcupine O-acyltransferase)
- PPM1D (protein phosphatase, Mg2+/Mn2+ dependent 1D)
- PSKH1 (protein serine kinase H1)
- RAD21 (RAD21 cohesin complex component)
- RARB (retinoic acid receptor beta)
- REEP1 (receptor accessory protein 1)
- RIPPLY2 (ripply transcriptional repressor 2)
- RLIM (ring finger protein, LIM domain interacting)
- RPS26 (ribosomal protein S26)
- RPS28 (ribosomal protein S28)
- RSPO2 (R-spondin 2)
- SEC31A (SEC31 homolog A, COPII component)
- SF3B4 (splicing factor 3b subunit 4)
- SH2B1 (SH2B adaptor protein 1)
- SIN3A (SIN3 transcription regulator family member A)
- SLC2A10 (solute carrier family 2 member 10)
- SMAD2 (SMAD family member 2)
- SMARCB1 (SWI/SNF related BAF chromatin remodeling complex subunit B1)
- SMC1A (structural maintenance of chromosomes 1A)
- SMC3 (structural maintenance of chromosomes 3)
- STAG2 (STAG2 cohesin complex component)
- STRA6 (signaling receptor and transporter of retinol STRA6)
- TBX6 (T-box transcription factor 6)
- TRAIP (TRAF interacting protein)
- TRIP4 (thyroid hormone receptor interactor 4)
- TRRAP (transformation/transcription domain associated protein)
- UNC13A (unc-13 homolog A)
- VANGL2 (VANGL planar cell polarity protein 2)
- WLS (Wnt ligand secretion mediator)
- WNT3 (Wnt family member 3)
- WNT4 (Wnt family member 4)
- WNT7B (Wnt family member 7B)
- WT1 (WT1 transcription factor)
- ZFPM2 (zinc finger protein, FOG family member 2)
- ZNF699 (zinc finger protein 699)
